Gene list: IPL1
Organism: Saccharomyces cerevisiae
Source: YeastEnrichr library PPI Hubs BioGRID 2018
Set type: interaction partners of the named gene

Genes (102):
- CNN1 (centromere-binding protein CNN1)
- BFA1 (Bfa1p)
- HHT2 (histone H3)
- CDC14 (phosphoprotein phosphatase CDC14)
- SHE1 (She1p)
- MRX19 (Mrx19p)
- APC1 (anaphase promoting complex subunit 1)
- YMR262W (putative endodeoxyribonuclease)
- HCR1 (translation initiation factor eIF3 core subunit j)
- CDC13 (telomere-binding protein CDC13)
- YRA1 (RNA-binding protein YRA1)
- FIN1 (Fin1p)
- YJL218W (acetyltransferase)
- RGD1 (GTPase-activating protein RGD1)
- MRX3 (Mrx3p)
- CSE4 (centromeric DNA-binding histone H3-like protein CSE4)
- KAP95 (karyopherin beta)
- RRP5 (Rrp5p)
- DHH1 (DExD/H-box ATP-dependent RNA helicase DHH1)
- DUO1 (Duo1p)
- YCF1 (ATP-binding cassette glutathione S-conjugate transporter YCF1)
- YKL091C (phosphatidylinositol/phosphatidylcholine-binding protein)
- SPT8 (SAGA complex subunit SPT8)
- RNA1 (GTPase-activating protein RNA1)
- TRM1 (tRNA (guanine26-N2)-dimethyltransferase)
- PCS60 (Pcs60p)
- RPL7A (60S ribosomal protein uL30 RPL7A)
- RVS167 (amphiphysin)
- SIS1 (type II HSP40 co-chaperone SIS1)
- SLI15 (Sli15p)
- SLX5 (SUMO-targeted ubiquitin ligase complex subunit SLX5)
- SPC34 (Spc34p)
- PEX35 (Pex35p)
- BIR1 (survivin)
- MOB1 (Mob1p)
- HSL7 (protein arginine N-methyltransferase)
- ALA1 (alanine--tRNA ligase)
- SKA1 (Ska1p)
- MAD3 (Mad3p)
- DSN1 (MIND complex subunit DSN1)
- STM1 (Stm1p)
- RDS2 (gluconeogenesis transcription factor RDS2)
- OKP1 (Okp1p)
- NDC80 (kinetochore-associated Ndc80 complex subunit NDC80)
- IPL1 (aurora kinase)
- HHT1 (histone H3)
- MYG1 (Myg1p)
- SCP160 (Scp160p)
- YCS4 (condensin subunit YCS4)
- BIM1 (microtubule-binding protein BIM1)
- HAS1 (ATP-dependent RNA helicase HAS1)
- PBP4 (Pbp4p)
- DAM1 (Dam1p)
- UBE2I
- CBF5 (pseudouridine synthase CBF5)
- CNS1 (HSP70/90 family co-chaperone CNS1)
- MIF2 (Mif2p)
- CDC28 (cyclin-dependent serine/threonine-protein kinase CDC28)
- ASK1 (Ask1p)
- UBA1 (E1 ubiquitin-activating protein UBA1)
- VPS75 (Vps75p)
- PSE1 (importin PSE1)
- MPD1 (protein disulfide isomerase MPD1)
- DEG1 (pseudouridine synthase DEG1)
- RSP5 (NEDD4 family E3 ubiquitin-protein ligase)
- DRS1 (putative ATP-dependent RNA helicase)
- SCT1 (bifunctional glycerol-3-phosphate/glycerone-phosphate O-acyltransferase SCT1)
- CBF2 (Cbf2p)
- CDC15 (serine/threonine protein kinase CDC15)
- RCK2 (serine/threonine protein kinase RCK2)
- DPS1 (aspartate--tRNA ligase DPS1)
- BFR1 (Bfr1p)
- MVP1 (Mvp1p)
- YGR130C (uncharacterized protein)
- RGC1 (Rgc1p)
- OTU2 (deubiquitinase OTU2)
- MDH3 (malate dehydrogenase MDH3)
- FPR3 (peptidylprolyl isomerase FPR3)
- ARP8 (Arp8p)
- RAD52 (recombinase RAD52)
- TIF11 (translation initiation complex factor eIF1A)
- tlk-1
- KNS1 (serine/threonine protein kinase KNS1)
- ARC1 (Arc1p)
- FOX2 (bifunctional hydroxyacyl-CoA dehydrogenase/enoyl-CoA hydratase FOX2)
- MAPRE1
- YNG2 (histone acetyltransferase YNG2)
- VAM6 (Vam6p)
- DOT5 (thioredoxin peroxidase DOT5)
- UTP25 (rRNA-binding ribosome biosynthesis protein UTP25)
- CMS1 (Cms1p)
- CAT2 (carnitine O-acetyltransferase CAT2)
- TEF2 (translation elongation factor EF-1 alpha)
- UBP7 (ubiquitin-specific protease UBP7)
- RSA4 (Rsa4p)
- CCR4 (CCR4-NOT core exoribonuclease subunit CCR4)
- NAP1 (histone chaperone NAP1)
- CLB2 (B-type cyclin CLB2)
- YPL150W (non-specific serine/threonine protein kinase)
- YBL055C (3'-5'-exodeoxyribonuclease)
- NBL1 (borealin)
- GRX3 (monothiol glutaredoxin GRX3)
